cellular defense response
Homo sapiens, Gene Ontology annotations

A defense response that is mediated by cells.

Identifier: GO:0006968
Synonyms: cellular defence response
Parent terms: is a defense response
Aspect: biological process
Evidence codes: IDA direct assay; IEA electronic annotation; IMP mutant phenotype; ISS sequence or structural similarity; NAS non-traceable author statement; TAS traceable author statement

Genes annotated directly (49):
- ADORA2A (adenosine A2a receptor): involved in, TAS PMID:10051547
- BECN1 (beclin 1): involved in, TAS PMID:9765397
- C5AR1 (complement C5a receptor 1): involved in, TAS PMID:8779720
- CCR2 (C-C motif chemokine receptor 2): involved in, TAS PMID:10201901
- CCR3 (C-C motif chemokine receptor 3): involved in, TAS PMID:10713092
- CCR5 (C-C motif chemokine receptor 5): involved in, TAS PMID:10201901
- CCR6 (C-C motif chemokine receptor 6): involved in, TAS PMID:10521347
- CCR9 (C-C motif chemokine receptor 9): involved in, TAS PMID:10544196
- CD300C (CD300c molecule): involved in, TAS PMID:1349532
- CD5L (CD5 molecule like): involved in, TAS PMID:9045627
- CLEC5A (C-type lectin domain containing 5A): involved in, TAS PMID:10449773
- CX3CR1 (C-X3-C motif chemokine receptor 1): involved in, TAS PMID:10754298
- CXCL9 (C-X-C motif chemokine ligand 9): involved in, TAS PMID:10570316
- CXCR2 (C-X-C motif chemokine receptor 2): involved in, IDA PMID:10725748
- DCDC2 (doublecortin domain containing 2): involved in, TAS PMID:10601354
- FCMR (Fc mu receptor): involved in, TAS PMID:9586636
- FOSL1 (FOS like 1, AP-1 transcription factor subunit): involved in, TAS PMID:10918580
- HLA-G (major histocompatibility complex, class I, G): involved in, TAS PMID:9539768
- IL36R (interleukin 36 receptor): involved in, TAS PMID:8332913
- ITGB1 (integrin subunit beta 1): involved in, TAS PMID:10201960
- ITK (IL2 inducible T cell kinase): involved in, TAS PMID:8364206
- KIR2DL4 (killer cell immunoglobulin like receptor, two Ig domains and long cytoplasmic tail 4): involved in, TAS PMID:8946682
- KIR2DS3 (killer cell immunoglobulin like receptor, two Ig domains and short cytoplasmic tail 3): involved in, TAS PMID:8765026
- KIR3DL2 (killer cell immunoglobulin like receptor, three Ig domains and long cytoplasmic tail 2): involved in, TAS PMID:7716543
- KLRC2 (killer cell lectin like receptor C2): involved in, TAS PMID:9683661; IEA
- KLRC3 (killer cell lectin like receptor C3): involved in, TAS PMID:9683661; IEA
- KLRG1 (killer cell lectin like receptor G1): involved in, TAS PMID:9842918
- LBP (lipopolysaccharide binding protein): involved in, ISS PMID:2402637
- LGALS3BP (galectin 3 binding protein): involved in, TAS PMID:8034587
- LILRB2 (leukocyte immunoglobulin like receptor B2): involved in, TAS PMID:9382880
- LSP1 (lymphocyte specific protein 1): involved in, TAS PMID:2174784
- LY96 (lymphocyte antigen 96): involved in, TAS PMID:10359581
- MNDA (myeloid cell nuclear differentiation antigen): involved in, TAS PMID:1644857
- NCF1 (neutrophil cytosolic factor 1): involved in, TAS PMID:2848318
- NCF2 (neutrophil cytosolic factor 2): involved in, TAS PMID:1692159
- NCR1 (natural cytotoxicity triggering receptor 1): involved in, TAS PMID:9730896
- NCR2 (natural cytotoxicity triggering receptor 2): involved in, TAS PMID:10049942
- PRF1 (perforin 1): involved in, TAS PMID:10779745
- PTK2B (protein tyrosine kinase 2 beta): involved in, ISS
- RAB23 (RAB23, member RAS oncogene family): involved in, IMP PMID:22452336
- RELA (RELA proto-oncogene, NF-kB subunit): involved in, NAS PMID:8717528
- SH2D1A (SH2 domain containing 1A): involved in, IEA
- SPN (sialophorin): involved in, TAS PMID:1683685
- TCIRG1 (T cell immune regulator 1, ATPase H+ transporting V0 subunit a3): involved in, TAS PMID:9806637
- TRAT1 (T cell receptor associated transmembrane adaptor 1): involved in, TAS PMID:9687533
- TYROBP (transmembrane immune signaling adaptor TYROBP): involved in, TAS PMID:9490415
- UMOD (uromodulin): involved in, TAS PMID:2409603
- VEZF1 (vascular endothelial zinc finger 1): involved in, TAS PMID:8035792
- ZNF148 (zinc finger protein 148): involved in, TAS PMID:8355710
